GO term: ammonium channel activity
Species: Bos taurus
Database: Gene Ontology annotations
Description: Enables the energy-independent facilitated diffusion of ammonium through a transmembrane aqueous pore or channel.
Identifier: GO:0008519
Parent terms: is a channel activity
Aspect: molecular function
Evidence codes: IBA biological aspect of ancestor; IEA electronic annotation; ISS sequence or structural similarity

Genes annotated directly (7):
- A0AAF6YHR7: enables, IEA
- AQP1 (aquaporin 1): enables, ISS; IBA
- LOC282685 (rhesus-like protein): enables, IEA
- RHAG (Rh associated glycoprotein): enables, IEA; IBA; ISS
- RHBG (Rh family B glycoprotein): enables, IEA; ISS; IBA
- RHCG (Rh family C glycoprotein): enables, IEA; ISS; IBA
- SLC12A2 (solute carrier family 12 member 2): enables, IEA
